Organism: Homo sapiens
Source: Harmonizome dataset Pathway Commons Protein-Protein Interactions
Set type: interacting protein
Association: protein-protein associations from low-throughput or high-throughput protein-protein interaction data
Measurement: association by data aggregation

Genes (251):
AARS2, AASS, ABCB7, ACAD9, ACADVL, ACOT9, AFG3L2, AGK, AIFM1, ALDH18A1, ALDH1B1, ALDH1L2, ALDH2, AP2M1, APP, ATAD3A, ATAD3B, ATP5F1A, ATP5F1B, ATP5F1C, ATP5MG, ATP5PB, ATP5PD, ATR, AURKA,
AURKB, C1QBP, CAMK2A, CAMK2B, CAMK2D, CAMK2G, CHCHD1, CLPX, COQ8A, COX4I1, CPT2, CSK, DAP3, DBT, DDX28, DHX30, DLAT, DLD, DNAJA3, ECH1, ECI1, EGFR, EPHB4, ERAL1, ERLIN2,
ETFA, FARS2, FASTKD1, FASTKD2, FLAD1, GADD45GIP1, GLDC, GLUD1, GRPEL1, GRSF1, GTPBP10, HADHA, HARS2, HDHD5, HK1, HNRNPDL, HSD17B10, HSPA1B, HSPA9, HSPD1, IGF2BP2, IMMT, ISCA1, KARS1, LETM1,
LONP1, LRPPRC, LYN, MALSU1, MAPK1, MAPK14, MAX, MCAT, MCCC2, MCU, ME2, METTL17, MMAB, MMUT, MOV10, MRM1, MRM3, MRPL1, MRPL10, MRPL11, MRPL12, MRPL13, MRPL14, MRPL15, MRPL16,
MRPL17, MRPL18, MRPL19, MRPL2, MRPL20, MRPL21, MRPL22, MRPL24, MRPL27, MRPL28, MRPL3, MRPL32, MRPL37, MRPL39, MRPL4, MRPL40, MRPL41, MRPL43, MRPL44, MRPL46, MRPL47, MRPL48, MRPL49, MRPL50, MRPL51,
MRPL54, MRPL55, MRPL58, MRPL9, MRPS10, MRPS11, MRPS14, MRPS15, MRPS16, MRPS17, MRPS18A, MRPS18B, MRPS2, MRPS21, MRPS22, MRPS23, MRPS24, MRPS25, MRPS26, MRPS27, MRPS28, MRPS30, MRPS31, MRPS34, MRPS35,
MRPS5, MRPS6, MRPS7, MRPS9, MRRF, MTG1, MTIF2, MTPAP, MTRES1, MYC, NDUFA13, NDUFA9, NDUFAF3, NDUFS1, NDUFS2, NDUFS3, NDUFS8, NDUFV1, NGRN, NIPSNAP1, NME4, NOA1, NSUN4, OAT, OXA1L,
PARS2, PCCB, PDHA1, PDHA2, PDHB, PDHX, PGAM5, PHB1, PHB2, PLK4, PMPCA, PMPCB, PNPT1, POLDIP2, POLRMT, PRDX4, PRDX5, PRKDC, PRORP, PTCD1, PTCD3, PTK6, PUS1, PUSL1, PYCR2,
RARS2, RBFA, RCC1L, RIPK2, RPUSD3, RPUSD4, SARS2, SDHA, SFXN1, SHMT2, SLC25A1, SLC25A10, SLC25A11, SLC25A12, SLC25A13, SLC25A18, SLC25A3, SLC25A4, SLC25A5, SLC25A6, SLIRP, SRC, SSBP1, STOML2, SUCLA2,
SUPV3L1, TAF1, TARS2, TEFM, TFAM, TFB1M, THNSL1, TIMM21, TMLHE, TNK1, TOP1, TRMT10C, TRUB2, TUFM, TWNK, UBC, UBD, UQCRC1, UQCRC2, UQCRFS1, VARS2, VDAC1, VDAC3, YARS2, YES1,
YME1L1

Gene set: PDK3
pyruvate dehydrogenase kinase, isozyme 3. The pyruvate dehydrogenase (PDH) complex is a nuclear-encoded mitochondrial multienzyme complex that catalyzes the overall conversion of pyruvate to acetyl-CoA and CO(2). It provides the primary link between glycolysis and the tricarboxylic acid (TCA) cycle, and thus is one of the major enzymes responsible for the regulation of glucose metabolism. The enzymatic activity of PDH is regulated by a phosphorylation/dephosphorylation cycle, and phosphorylation results in inactivation of PDH. The protein encoded by this gene is one of the three pyruvate dehydrogenase kinases that inhibits the PDH complex by phosphorylation of the E1 alpha subunit. This gene is predominantly expressed in the heart and skeletal muscles. Alternatively spliced transcript variants encoding different isoforms have been found for this gene. [provided by RefSeq, Mar 2010] (NCBI Entrez Gene Database, 5165)
Link: http://www.ncbi.nlm.nih.gov/gene/5165
